# resistance to chemicals: decreased (bleomycin)

Organism: Candida albicans SC5314
Source: Candida Genome Database phenotype annotations

Genes whose perturbation gives this phenotype (2):
- RAD51 (recombinase): null, homozygous diploid, classical genetics PMID:20206282
- RAD52 (recombinase): null, homozygous diploid, classical genetics PMID:20206282

Parent terms: is a resistance to chemicals: decreased
